Organism: Danio rerio
Source: FishEnrichr library GO Biological Process GeneRIF Predicted zscore
Set type: genes predicted for the term from their co-expression with genes already linked to it

Genes (67):
- stx16 (syntaxin 16)
- eif2a (eukaryotic translation initiation factor 2A)
- map9 (microtubule-associated protein 9)
- fgf20a (fibroblast growth factor 20a)
- cdk5 (cyclin dependent kinase 5)
- camk2g1 (calcium/calmodulin dependent protein kinase II gamma 1)
- nmu (neuromedin U)
- map1b (microtubule-associated protein 1B)
- dmrta2 (DMRT like family A2)
- anos1a (anosmin 1a)
- tnfrsf1a (tumor necrosis factor receptor superfamily, member 1a)
- dlx4b (distal-less homeobox 4b)
- atf6 (activating transcription factor 6)
- gja9b (gap junction protein alpha 9b)
- kdm7aa (lysine demethylase 7A a)
- fgf2 (fibroblast growth factor 2)
- canx (calnexin)
- gna12a (G protein subunit alpha 12a)
- ift88 (intraflagellar transport 88 homolog)
- dlx6a (distal-less homeobox 6a)
- hs3st1l2 (heparan sulfate (glucosamine) 3-O-sulfotransferase 1-like 2)
- rpl36 (ribosomal protein L36)
- psen2 (presenilin 2)
- os9 (OS9 endoplasmic reticulum lectin)
- il4 (interleukin 4)
- cerkl (CERK like autophagy regulator)
- abcc4 (ATP binding cassette subfamily C member 4 (PEL blood group))
- rnf121 (ring finger protein 121)
- cfap298 (cilia and flagella associated protein 298)
- ebf2 (EBF transcription factor 2)
- nqo1 (NAD(P)H dehydrogenase, quinone 1)
- supt5h (SPT5 homolog, DSIF elongation factor subunit)
- selenoh (selenoprotein H)
- fgf20b (fibroblast growth factor 20b)
- arl13b (ARF like GTPase 13B)
- tefa (TEF transcription factor, PAR bZIP family member a)
- dlx3b (distal-less homeobox 3b)
- foxo6a (forkhead box O6 a)
- kif17 (kinesin family member 17)
- ap1b1 (adaptor related protein complex 1 subunit beta 1)
- haus3 (HAUS augmin like complex subunit 3)
- foxg1a (forkhead box G1a)
- tars1 (threonyl-tRNA synthetase 1)
- keap1a (kelch like ECH associated protein 1a)
- id4 (inhibitor of DNA binding 4)
- reep6 (receptor accessory protein 6)
- actl6a (actin like 6A)
- cbfb (core-binding factor subunit beta)
- islr2 (immunoglobulin superfamily containing leucine rich repeat 2)
- acot13 (acyl-CoA thioesterase 13)
- insm1a (INSM transcriptional repressor 1a)
- ildr1b (immunoglobulin like domain containing receptor 1b)
- atp2b1a (ATPase plasma membrane Ca2+ transporting 1a)
- slc30a10 (solute carrier family 30 member 10)
- ift38 (intraflagellar transport 38)
- robo1 (roundabout, axon guidance receptor, homolog 1 (Drosophila))
- nomo (nodal modulator)
- myo6b (myosin VIb)
- rpl22l1 (ribosomal protein L22-like 1)
- ldb1b (LIM domain binding 1b)
- bdnf (brain derived neurotrophic factor)
- npr2 (natriuretic peptide receptor 2)
- ebf3a (EBF transcription factor 3a)
- wls (Wnt ligand secretion mediator)
- dlx5a (distal-less homeobox 5a)
- gnb1a (G protein subunit beta 1a)
- foxo4 (forkhead box O4)

Gene list: regulation of response to oxidative stress (GO:1902882)
